Organism: Homo sapiens
Source: ChEA3 tissue library, pancreas
Content: genes co-expressed with the factor in samples of this tissue

Co-expressed genes (299):
VWCE, GATA4, RCOR2, FOXA1, GPC2, FIGNL2, PLPPR3, ZNRF1, GAL3ST3, TMEFF1, HIC2, LLGL1, FZD2, ISX, FAM171A2, GUCA1A, SSC4D, QPRT, ARID3B, SBK1, IGDCC3, MDK, COL26A1, PMEL, DLL1,
ARID3A, NIPSNAP1, SPMIP5, CBX2, SOX11, FZD7, WFIKKN1, ZMYM3, CPXM1, SERPINF2, HNRNPA0, AC104131.1, RBM46, CRABP1, SMTNL2, AGPAT4, PARD6G, CTXN1, MEX3A, NR2F6, E2F5, ADAMTS7, TYRO3, SP8, EMID1,
CRISPLD1, TUBB2B, LRRC4B, VRTN, TCF3, ZNF703, BCL7A, APOE, ZNF738, IGF2BP1, KDM6A, ART5, MARCKSL1, SLITRK2, RP5-961K14.1, SLC7A3, SOX21, F7, VPS37D, PGM5P4, ARHGAP42P2, HEPH, SMO, GATA6, RPRM,
MEX3D, VTN, TESMIN, HOXA1, CENPV, MFAP2, MACROH2A2, EFS, CAMSAP3, TMSB15A, PURG, CDX2, LHFPL1, BCAM, IGLON5, EFNA4, DBN1, RP11-350D17.3, CBARP, NLGN4X, DPY19L3, RIMS4, KDM6B, IGFBP2, OVGP1,
RP4-669L17.8, LMX1B, PCDHB2, ACSS3, TMEM178A, PCDHGB4, SOX2, CCNJL, MSI1, NR2C1, PCDHB5, RNF44, FREM2, PRKAB2, CCKBR, NINL, NREP, MVB12B, TGIF2, CERS1, DDAH2, KDM5B, LRRC41, ZNF219, NHSL1,
FBN3, CD276, SERPINF1, CIB2, EPHB4, NHLRC4, ELFN1, LIN28B, SOX12, GPRC5C, PBX2, RCN2, LAMA1, HES1, ISYNA1, PRR5-ARHGAP8, TENT5B, PLD3, CASKIN1, ZNF74, CTNNBIP1, IRF2BPL, GYG2, TSGA10IP, COL4A5,
SALL4, MLLT11, FGD1, SLC35A2, CLDN6, GALNT16, CDH2, AMOT, KCNN1, CCDC60, SLX1B, TSPAN6, IPO5P1, UGT3A1, GTF2IP1, TBX22, C2CD4C, B4GALNT4, EFNB3, NPY5R, IHH, IGDCC4, FSCN1P1, BRSK1, ZNF48,
TRABD2B, GFRA1, AMHR2, ZNF768, WEE1, NHLH1, PDE9A, CTPS2, ZFP36L2, CADM4, SINHCAF, ZNF711, FGFR4, PLCG1, SLC2A8, LRRN1, FBRSL1, CTD-2021A8.2, ULK1, CA14, FRZB, PDE11A, HES3, DVL3, MAPK7,
EFNA2, RNASEH1P1, DOT1L, KLHDC8B, RAB34, PLEKHG4B, KDM2B, DPYSL5, IGF2, SCUBE3, CADM3, TEAD2, C20orf96, TLCD4, FBLN1, RTN4R, KIAA1549, TCF7L1, SPHK2, GPC3, DCUN1D2, TUBA5P, LRCH2, CRYM, AC096582.8,
PCBP4, VANGL2, RAD1P2, CTBP2, RERE, GNG3, COL4A6, SALL1, VIL1, FAM89A, ENO3, FBXO2, IFT140, NXPH2, CLDN19, KHSRP, NPY1R, DNMT3A, CGN, NNAT, PPP1R2P4, BIN1, OTX2, KLHL13, NT5DC2,
ZBTB39, ASXL1, NRXN3, DBNDD1, LIN28A, LL22NC03-24A12.9, PPP1R26, FAM131B, C5, FAM181B, TMEM200B, RNF208, PATZ1, ADAMTS16, ACTG1, PROC, CLIC6, MEX3B, ZSCAN10, CXXC4, CFAP100, TMEM240, LRAT, EXOC7, HS3ST4,
CLCN5, P3H4, NHS, RP11-692N5.2, SHF, WDR86, EBF4, STOX1, ROR2, MMP15, PTBP1, DUSP15, PRTG, PLEKHG6, FAM184A, ZFP42, FOXA2, JPH3, COL2A1, HES6, RIPK4, AUTS2, TUBB3, TRIM24

Transcription factor: ZNF764 (zinc finger protein 764)
